Therapeutic Target Database, clinical trial target

Drugs by highest clinical status
Phase 1: SPC4955 (inhibitor)

Function: Apo B-100 functions as a recognition signal for the cellular binding and internalization of LDL particles by the apoB/E receptor. Apolipoprotein B is a major protein constituent of chylomicrons (apo B-48), LDL (apo B-100) and VLDL (apo B-100).
Class: Apolipoprotein
Synonyms: Apolipoprotein B48; Apo B48; Apo B100; Apo B-100
Gene: APOB
Target: Apolipoprotein B-100 (APOB)
